ciliary tip
Rattus norvegicus, Gene Ontology annotations

Part of the cilium where the axoneme ends. The ciliary tip has been implicated in ciliary assembly and disassembly, as well as signal transduction.

Identifier: GO:0097542
Synonyms: cilial tip; cilium tip; flagellar tip; flagellum tip
Parent terms: is a cellular anatomical structure; part of cilium
Aspect: cellular component
Evidence codes: IBA biological aspect of ancestor; IEA electronic annotation; ISO sequence orthology; ISS sequence or structural similarity

Genes annotated directly (7):
- Armc9 (armadillo repeat containing 9): is active in, IBA | located in, ISS; ISO
- Cilk1 (ciliogenesis associated kinase 1): located in, ISS; ISO
- Cyld (CYLD lysine 63 deubiquitinase): located in, ISS; ISO
- Ift54 (intraflagellar transport 54): located in, ISS; ISO
- Iftap (intraflagellar transport associated protein): is active in, ISO
- Stk36 (serine/threonine kinase 36): is active in, IEA; ISO | located in, IEA
- Ulk4 (unc-51 like kinase 4): is active in, IEA; ISO | located in, IEA

Genes annotated directly: located in, ISO (18):
Tubb2a Spef1 Tubb2b Ift38 Tubb6 Rpgrip1 Arl6 Slain2 Cdkl5 Grin2b Ift52 Kif7 Psma6 Tubb4a Gli2 Tubb4b Mak Bbs9

Genes annotated directly: located in, IEA; ISO (9):
- Cfap221 (cilia and flagella associated protein 221)
- Ift88 (intraflagellar transport 88)
- Rp1 (RP1, axonemal microtubule associated)
- Nphp3 (nephrocystin 3)
- Tubb5 (tubulin, beta 5 class I)
- Lca5 (lebercilin LCA5)
- Tubb3 (tubulin, beta 3 class III)
- Tubb1 (tubulin, beta 1 class VI)
- Gli1 (GLI family zinc finger 1)
